Gene list: PMC7029724 F4
Species: Homo sapiens
Database: Enrichr library PFOCR Pathways 2023
Study: PMC7029724
Set type: genes read from a pathway figure of a published paper
Resource: https://pfocr.wikipathways.org/

Genes (11):
- NLK (nemo like kinase)
- EGF (epidermal growth factor)
- BID (BH3 interacting domain death agonist)
- MDM2 (MDM2 proto-oncogene)
- APAF1 (apoptotic peptidase activating factor 1)
- APC (APC regulator of Wnt signaling pathway)
- PTEN (phosphatase and tensin homolog)
- PDPK1 (3-phosphoinositide dependent protein kinase 1)
- EGFR (epidermal growth factor receptor)
- BAD (BCL2 associated agonist of cell death)
- TNF (tumor necrosis factor)
